# microtubule minus-end

Organism: Mus musculus
Source: Gene Ontology annotations
Aspect: cellular component
Evidence codes: IBA biological aspect of ancestor; IDA direct assay; IEA electronic annotation; ISO sequence orthology; ISS sequence or structural similarity

The end of a microtubule that does not preferentially grow (polymerize).

Genes annotated directly (7):
- Abraxas2 (BRISC complex subunit): colocalizes with, ISS; ISO
- Aspm (abnormal spindle microtubule assembly): located in, IEA; ISO
- Camsap1 (calmodulin regulated spectrin-associated protein 1): colocalizes with, ISS; IBA; ISO | located in, IEA
- Camsap2 (calmodulin regulated spectrin-associated protein family, member 2): colocalizes with, IEA; ISO | located in, IDA PMID:23169647; IEA
- Camsap3 (calmodulin regulated spectrin-associated protein family, member 3): colocalizes with, IDA PMID:24706919; IDA PMID:26715742; IBA; IEA; 1 more | located in, IDA PMID:23169647; IEA
- Numa1 (nuclear mitotic apparatus protein 1): located in, ISS; IEA; ISO
- Svil (supervillin): located in, ISS

Identifier: GO:0036449
Synonyms: microtubule minus end
Parent terms: is a microtubule end
